arthritis, rheumatoid; osteoarthritis
Homo sapiens, Harmonizome dataset GAD Gene-Disease Associations

disease cluster belonging to disease group immune (Genetic Association Database)

Set type: disease
Association: gene-disease associations curated from genetic association studies
Measurement: genetic association by data aggregation from genome-wide association and other genetic association studies

Genes (14):
ABHD16A, AIF1, APOM, B2M, BAG6, C6orf47, CSNK2B, GPANK1, HLA-DRB1, HPRT1, LY6G5C, PRRC2A, TIMP2, TIMP4
